MP:0010488 abnormal left subclavian artery morphology
Mus musculus, Enrichr library MGI Mammalian Phenotype 2017

Set type: genes associated with a phenotype

Genes (9):
Vangl2 Rere Amn Prdm1 Mgrn1 Ermp1 Qsox1 Plxnd1 Pdgfrb
